Organism: Homo sapiens
Source: Rat Genome Database disease ontology annotations
Evidence codes: IAGP association of genotype and phenotype; ISS sequence or structural similarity

Genes annotated directly (1):
- ERCC2 (ERCC excision repair 2, TFIIH core complex helicase subunit): IAGP from ClinVar PMID:11335038; IAGP from ClinVar PMID:15494306; IAGP from ClinVar PMID:15982307; 7 more

Further genes annotated to more specific terms (4):
MPLKIP, CIROP, GTF2H5, ERCC3

Disease: photosensitive trichothiodystrophy
A trichothiodystrophy characterized by skin that is extremely sensitive to ultraviolet (UV) rays from sunlight.
Identifier: DOID:2960
Synonyms: photosensitive trichothiodystrophies; sulfur-deficient brittle hair syndrome; Tay syndrome; trichothiodystrophy with congenital ichthyosis; trichothiodystrophy with sun sensitivity; TTD-P
Parent terms: is a trichothiodystrophy; is a photosensitivity disease
Child terms with annotated genes: photosensitive trichothiodystrophy 2 (1); photosensitive trichothiodystrophy 3 (1); photosensitive trichothiodystrophy 1 (4)
